# Dystrophinopathy

Organism: Homo sapiens
Source: Enrichr library Rare Diseases AutoRIF Gene Lists
Set type: genes associated with a disease
Resource: https://amp.pharm.mssm.edu/geneshot/

Genes (84):
AMN1, RYR2, HP, FBXO11, LPIN1, BAX, ANXA5, NTNG2, GNE, GFAP, FAS, VIP, REN, DPT, KY, THBS1, RYR3, VCP, MMP9, COL3A1, TPM3, MIP, DMD, PAX7, COL1A1,
ACE, PRC1, LTBP4, DYSF, ADIPOR1, HSPB7, TNFSF10, ACTN3, MFF, FBXO33, CMBL, RAN, LYST, TGFB1, TG, UTRN, IL1RAPL1, INHA, FKRP, GAA, RYR1, MTM1, NOS1, PGC, SGCG,
CD4, CA2, PDGFA, TNR, DAG1, SPP1, TNF, MPI, ERG, ZFAND5, APAF1, CHAT, CASP6, STAR, BMI1, ANO5, SIRT1, CHKB, AQP1, ICAM1, FN1, CGA, AQP4, C2, CASP8,
LMNA, IGF1, POSTN, SGCA, CD40, SELENON, MYOD1, PTPN11, CHAD
